Organism: Caenorhabditis elegans
Source: Alliance of Genome Resources disease annotations
Evidence codes: IEA electronic annotation

Associated genes (1):
- rars-2 (putative arginine--tRNA ligase, mitochondrial): implicated via orthology, IEA based on MSR1 (Sce), RARS2 (Hsa)

Disease: pontocerebellar hypoplasia type 6
A pontocerebellar hypoplasia that is characterized by olivopontocerebellar hypoplasia and developmental delay, has material basis in autosomal recessive inheritance of mutation in the RARS2 gene.
Identifier: DOID:0060275
Synonyms: fatal infantile encephalopathy with mitochondrial respiratory chain defects; PCH6; RARS2-RELATED CONDITION
Parent terms: is a pontocerebellar hypoplasia
